endoplasmic reticulum-plasma membrane adaptor activity
Macaca mulatta, Gene Ontology annotations

The binding activity of a molecule that brings together a plasma membrane with an endoplasmic reticulum membrane, via membrane lipid binding, to establish membrane contact sites and mediate exchange and communication.

Identifier: GO:0160214
Parent terms: is a membrane-membrane adaptor activity
Aspect: molecular function
Evidence codes: IEA electronic annotation

Genes annotated directly (1):
- GRAMD2A (GRAM domain containing 2A): enables, IEA
